# lamellipodium

Organism: Gallus gallus
Source: Gene Ontology annotations
Aspect: cellular component
Evidence codes: IBA biological aspect of ancestor; IDA direct assay; IEA electronic annotation; ISS sequence or structural similarity

A thin sheetlike process extended by the leading edge of a migrating cell or extending cell process; contains a dense meshwork of actin filaments.

Genes annotated directly (19):
- STMN2 (stathmin 2): located in, ISS; IEA
- PODXL (podocalyxin like): located in, IEA; ISS
- PDLIM3 (PDZ and LIM domain 3): located in, IDA (part of fibroblast) PMID:10506181; IEA
- NME2 (NME/NM23 nucleoside diphosphate kinase 2): located in, ISS
- VIL1 (villin 1): is active in, IBA | located in, IEA; ISS
- EFHD2 (EF-hand domain family member D2): is active in, IEA
- TESC (tescalcin): located in, ISS; IEA
- FER (fer (fps/fes related) tyrosine kinase): colocalizes with, IEA
- PHACTR4 (phosphatase and actin regulator 4): located in, IEA; ISS
- KITLG (KIT ligand): located in, ISS; IEA
- MYO1A (myosin IA): located in, IDA PMID:8692943
- ACTA2 (actin, alpha 2, smooth muscle, aorta): located in, IDA (part of mesenchymal stem cell) PMID:10633868
- ACTN1 (actinin, alpha 1): located in, IDA (part of fibroblast) PMID:10506181
- EN2 (engrailed homeobox 2): located in, IDA PMID:16267555
- ACTB (actin, beta): located in, IDA (part of mesenchymal stem cell) PMID:10633868
- ABITRAM (actin binding transcription modulator): is active in, IBA | located in, IEA; ISS
- CTTN (cortactin): is active in, IBA | located in, IEA; ISS
- KPTN (kaptin, actin binding protein): is active in, IBA | located in, IDA PMID:10099934; IEA
- PDXP (pyridoxal phosphatase): colocalizes with, IEA

Genes annotated directly: located in, IEA (82):
- IGF2BP1 (insulin like growth factor 2 mRNA binding protein 1)
- RAC1 (ras-related C3 botulinum toxin substrate 1 (rho family, small GTP binding protein Rac1))
- SNX2 (sorting nexin 2)
- GDPD2 (glycerophosphodiester phosphodiesterase domain containing 2)
- CDH1 (cadherin 1)
- CDC42BPA (CDC42 binding protein kinase alpha)
- ARPC2 (actin related protein 2/3 complex subunit 2)
- CTNNA3 (catenin alpha 3)
- SWAP70 (switching B cell complex subunit SWAP70)
- SCYL3 (SCY1 like pseudokinase 3)
- DGKZ (diacylglycerol kinase zeta)
- PSTPIP1 (proline-serine-threonine phosphatase interacting protein 1)
- PLXND1 (plexin D1)
- PLEKHH2 (pleckstrin homology, MyTH4 and FERM domain containing H2)
- ANGPTL3 (angiopoietin like 3)
- GSN (gelsolin)
- PTPN13 (protein tyrosine phosphatase, non-receptor type 13)
- DAG1 (dystroglycan 1)
- ABLIM1 (actin binding LIM protein 1)
- MYO1G (myosin IG)
- CAPG (capping actin protein, gelsolin like)
- VASP (vasodilator-stimulated phosphoprotein)
- NRBP1 (nuclear receptor binding protein 1)
- CDC42BPB (CDC42 binding protein kinase beta)
- A0A8V1AFM6
- SH3RF1 (SH3 domain containing ring finger 1)
- LIMA1 (LIM domain and actin binding 1)
- CLRN1 (clarin 1)
- ENAH (ENAH actin regulator)
- P4HB (prolyl 4-hydroxylase subunit beta)
- SPATA13 (spermatogenesis associated 13)
- RDX (radixin)
- PLCE1 (phospholipase C epsilon 1)
- RAPGEF3 (Rap guanine nucleotide exchange factor 3)
- CIB1 (calcium and integrin binding family member 1)
- PDLIM1 (PDZ and LIM domain 1)
- PLCG1L (phospholipase C gamma 1 like)
- CAPZB (capping actin protein of muscle Z-line beta subunit)
- ABI2 (abl interactor 2)
- IQGAP2 (IQ motif containing GTPase activating protein 2)
- ABLIM3 (actin binding LIM protein family member 3)
- SNX1 (sorting nexin 1)
- A0A8V0XKN9
- AMOTL1 (angiomotin like 1)
- CYFIP1 (cytoplasmic FMR1 interacting protein 1)
- FAP (fibroblast activation protein alpha)
- ITGB1 (integrin subunit beta 1)
- PIP5K1A (phosphatidylinositol-4-phosphate 5-kinase type 1 alpha)
- CCDC88A (coiled-coil domain containing 88A)
- PEAR1 (platelet endothelial aggregation receptor 1)
- PPP1R19B (protein phosphatase 1 regulatory subunit 19B)
- TWF2 (twinfilin actin binding protein 2)
- UNC5C (unc-5 netrin receptor C)
- MTSS1L (MTSS1L, I-BAR domain containing)
- CTNNA1 (catenin alpha 1)
- PTK2B (protein tyrosine kinase 2 beta)
- PKN2 (protein kinase N2)
- NEDD9 (neural precursor cell expressed, developmentally down-regulated 9)
- RAB40B (RAB40B, member RAS oncogene family)
- SRGAP2 (SLIT-ROBO Rho GTPase activating protein 2)
- NF2 (neurofibromin 2)
- NCKAP1 (NCK associated protein 1)
- APBB1 (amyloid beta precursor protein binding family B member 1)
- ANKRD28 (ankyrin repeat domain 28)
- PLCG1 (phospholipase C gamma 1)
- TUBB3 (tubulin, beta 3 class III)
- PALLD (palladin, cytoskeletal associated protein)
- SH3BP1 (SH3 domain binding protein 1)
- SCRIB (scribble planar cell polarity protein)
- CTNNB1 (catenin beta 1)
- PDLIM4 (PDZ and LIM domain 4)
- APC (APC, WNT signaling pathway regulator)
- PARVA (parvin alpha)
- FGD4 (FYVE, RhoGEF and PH domain containing 4)
- ILK (integrin linked kinase)
- CASP8 (caspase 8)
- EVL (Enah/Vasp-like)
- ITSN1 (intersectin 1)
- SHTN1 (shootin 1)
- ALS2 (alsin Rho guanine nucleotide exchange factor ALS2)
- ROCK1 (Rho-associated, coiled-coil containing protein kinase 1)
- EPHA2 (EPH receptor A2)

Genes annotated directly: is active in, IBA (7):
- WASF3L (WASP family member 3 like)
- ARHGEF7L (rho guanine nucleotide exchange factor 7-like)
- ARHGAP31 (Rho GTPase activating protein 31)
- MYO9B (myosin IXB)
- PDPN (podoplanin)
- LOC107056280 (drebrin-like)
- DBN1 (drebrin 1)

Genes annotated directly: is active in, IBA | located in, IEA (15):
CARMIL1, DBNL, CDH2, WASF2, WASF3, ITGB1BP1, A0A8V0XW03, MYLK, CORO1B, PARVB, AMOT, ABI3, ARHGEF7, ARHGEF6, RLTPR

Further genes annotated to more specific terms (10):
RAP2A DUSP22 APC2 ANTXR1 SYNE2 SLC39A6 PLEK2 ITGAV ITGB3 DPP4

Identifier: GO:0030027
Parent terms: is a plasma membrane bounded cell projection; part of cell leading edge
Child terms with annotated genes: lamellipodium membrane (14); leading edge of lamellipodium (1)
